Gene list: SPI1 20517297 ChIP-Seq HL60 Human
Species: Homo sapiens
Database: Enrichr library ChEA 2022
Study: PMID:20517297
Set type: target genes near binding peaks of a transcription factor in ChIP experiments
Resource: https://maayanlab.cloud/chea3/

Genes (990):
ABCA7, ABCC10, ABCG1, ABHD2, ACAA1, ACCS, ACRBP, ACSM4, ACTA2, ACTB, ACTG2, ADAD1, ADAM15, ADAMTS10, ADAMTS13, ADAMTSL2, ADAP1, ADNP, ADO, ADRA1B, AEN, AFM, AGAP6, AGMAT, AGTPBP1,
AHDC1, AHNAK, AK5, AKR1C4, AKR1D1, AKR7A3, ALAS1, ALB, ALDH1L1, ALG1L2, ALS2CL, ALX3, AMFR, AMPH, ANGPTL6, ANKRD12, ANKRD16, ANKRD22, ANKRD44, ANKRD6, ANO10, ANP32B, ANTXR1, ANXA6, AP1B1,
AP1S2, AP2A1, APBB1, APEX1, AQP10, ARAP2, ARF6, ARFGAP1, ARHGAP10, ARID1A, ARMC2, ARPP21, ARRB2, ASAP3, ASCL4, ASTE1, ATAD1, ATG9B, ATL1, ATL3, ATP2A3, ATP6V1A, AUH, B3GAT3, B3GNT7,
BCKDK, BCL2L14, BCL2L2, BDH2, BEND6, BLVRA, BRDT, BTNL9, C3, C5, CA4, CA7, CACNA1I, CACNA2D4, CALHM3, CALU, CAMK1, CANX, CAPN1, CAPN13, CAPN14, CAPZA1, CAPZB, CARD8, CARNS1,
CASP9, CATSPER4, CBFB, CBLN1, CBX8, CBY1, CC2D2A, CCAR1, CCDC141, CCDC30, CCDC42, CCL4, CCNDBP1, CCR1, CD14, CD1D, CD300LF, CD9, CDCA8, CDH5, CDK17, CDK5R2, CDK5RAP2, CEACAM18, CEACAM20,
CEBPE, CENPH, CEP170, CEP290, CEP78, CES1, CES2, CFD, CFHR1, CFHR2, CFHR4, CHIA, CHRNA2, CHST3, CIDEC, CIITA, CIMAP1A, CIMIP2B, CIT, CKLF, CLDN1, CLEC10A, CLEC12B, CLEC2L, CLEC4D,
CLIC4, CLK4, CLPB, CLRN1, CMPK2, CMTM5, CNKSR1, CNKSR3, CNN2, CNOT6L, CNP, CNRIP1, CNTN2, CNTNAP1, COG4, COL20A1, COL8A2, COPS2, CORO2B, CPAMD8, CPNE1, CREB3L1, CRLF2, CROCC, CRTAM,
CRTC3, CRYGS, CSF2, CTBS, CTXN1, CUEDC2, CUL7, CUX1, CWF19L2, CXCL2, CXCL3, CXCR6, CXXC5, CYP1A1, CYP27A1, CYP2U1, DAGLA, DAGLB, DBF4B, DBP, DCD, DEDD, DEFB128, DENND1C, DENND2A,
DEPDC7, DGKD, DHRS7B, DHX57, DIS3L, DLG4, DLX5, DMBX1, DNAJC8, DNASE1L1, DNMT1, DOCK11, DOCK8, DOHH, DOLPP1, DPF2, DPH1, DPY19L2, DPY30, DSCC1, DSN1, DSPP, DTNBP1, DTX4, DUOXA2,
DUSP5, E2F6, EBNA1BP2, ECM2, EDNRB, EEA1, EEIG1, EFHC1, EGLN3, EID2, EIF2S2, EIF4E1B, EML6, EN2, ENTHD1, ENTPD3, ENY2, EP300, EPGN, EPHA2, EPO, EPS15, EPYC, ERICH1, ESPL1,
EXOC6, EXOSC2, EZR, F13B, F2RL1, FAM163B, FAM171A2, FAM32A, FAM43B, FAM47A, FANCE, FANK1, FARSB, FBP1, FBRS, FBXL13, FBXO2, FBXO36, FBXO38, FBXO6, FBXO8, FCER1A, FCHSD2, FEM1B, FERMT3,
FGF17, FHDC1, FLT1, FMO2, FNDC3A, FNDC5, FOSL2, FOXB2, FOXC2, FOXK1, FOXN3, FRAT1, FRMD4B, FRS3, FRZB, FTSJ3, FUT2, FUZ, FXYD2, FZD2, G0S2, GAB2, GALR1, GALR3, GAS2L2,
GATA2, GBP6, GET4, GFM2, GHSR, GIMAP6, GIPC1, GJA9, GLE1, GLIPR2, GLRX3, GLS2, GLYATL2, GMPR, GNA11, GNA15, GNL3, GOLGA6B, GOLGA6D, GORASP1, GPAT2, GPATCH1, GPATCH3, GPBAR1, GPN2,
GPR162, GPR21, GPR4, GPR6, GPR87, GRIN2A, GRIN2C, GRK6, GRPEL2, GSDMC, GSTM1, GSTM5, GSTO1, GSTT1, GTF2F1, GTF3A, GTPBP3, GUCA1C, GUSB, HAT1, HAUS1, HCRT, HDAC4, HECTD1, HEG1,
HELT, HEMK1, HERC3, HHEX, HIVEP2, HIVEP3, HK2, HLCS, HNF4A, HORMAD2, HOXA7, HOXB8, HOXB9, HPCAL1, HPCAL4, HPDL, HPRT1, HPS5, HRH1, HRH3, HRNR, HS3ST1, HS3ST3B1, HSD3B7, HSDL2,
HSPA13, HSPB8, HYAL1, IER3IP1, IFI16, IFITM3, IFNA13, IFNAR1, IFNGR1, IGDCC3, IGFL1, IGLON5, IL22RA1, IL23A, IL33, ILK, IMPA2, INPP5A, INPP5D, INPP5E, IPPK, IQCH, IQCK, IRAK4, ISG20,
ITGA2, ITGAM, ITGB6, ITPRIP, JAGN1, JAK1, JMJD1C, JUNB, JUND, KAZALD1, KCNA3, KCNB1, KCNE1, KCNJ13, KCNK16, KCNN1, KCP, KCTD4, KDELR1, KHDRBS1, KIAA1191, KIAA1671, KIF26A, KLF16, KLHDC8A,
KLHL31, KPNA6, KPRP, KREMEN2, KRT1, KRT16, KRT18, KRT34, KRT71, KRT72, KRTAP8-1, LAMB1, LAMC1, LAMC2, LCE2A, LCE2C, LDB1, LDB3, LDLRAD1, LENEP, LENG8, LGALS1, LILRB2, LIN28A, LIN9,
LMNA, LMNB1, LMOD1, LMTK3, LPAR5, LPCAT2, LPIN1, LPL, LRP2, LRRC2, LRRC37A, LRRC55, LRRC69, LRRC8B, LRRN4, LSP1, LTBP2, LY86, LYPLA2, LYZL6, MACROD1, MAD1L1, MAEA, MAF1, MAGOH,
MAGT1, MAML1, MAN2A1, MAN2B1, MAP3K13, MAP7D1, MARCKS, MARCO, MAS1, MAT1A, MATN4, MB, MCM10, MCM6, MECP2, MED12, MEFV, MEGF9, MEMO1, MFSD6L, MGP, MGRN1, MICAL2, MITD1, MKKS,
MKNK2, MKS1, MMP11, MMP24, MNAT1, MORN3, MRAP, MRPL11, MRPL38, MRPL40, MRPS2, MRPS30, MS4A13, MS4A4A, MSH2, MSMP, MSN, MT1X, MTMR12, MTMR2, MTMR4, MTMR9, MUC17, MUCL1, MXD3,
MYBPC3, MYEOV, MYH14, MYH7B, MYL12A, MYL12B, MYO7A, MYO9B, MYOZ1, MYSM1, N4BP3, NAA15, NAALADL1, NAE1, NAT10, NBPF6, NCAPH, NCF4, NCR2, NDFIP2, NDUFA3, NDUFB3, NDUFC2, NDUFS8, NELL2,
NENF, NETO1, NFASC, NFX1, NHLRC2, NHP2, NIPBL, NIPSNAP1, NOL6, NOL9, NOP16, NOS2, NOSTRIN, NPC1, NPPB, NPPC, NPTXR, NR2F6, NR5A1, NSF, NSFL1C, NSMCE1, NT5C1A, NUCB1, NUDT19,
NUDT21, NUDT7, OBSCN, OGDH, OGT, OR10A7, OR10H2, OR10H4, OR10K2, OR10T2, OR10Z1, OR13C9, OR1F1, OR1J2, OR4N5, OR52B6, OR52K2, OR5A2, OR6C3, OR6C65, OR6N1, OR8D1, OR8G5, OTOP3, OVGP1,
OXA1L, P2RY1, P2RY8, PA2G4, PACS2, PADI4, PALB2, PAOX, PBXIP1, PCDH12, PCYT1A, PDAP1, PDIA6, PDLIM3, PDLIM5, PDRG1, PEX7, PF4, PFKL, PGAM2, PGAP2, PGLYRP1, PGM2, PGP, PGPEP1,
PHC1, PHF5A, PHYHD1, PI16, PI4KB, PIAS1, PIF1, PIGN, PIGO, PIH1D1, PIK3CB, PIK3R2, PIRT, PITX3, PIWIL4, PLEKHA4, PLEKHH3, PLEKHJ1, PLIN1, PLIN5, PMF1, POLD1, POLRMT, POMC, POTED,
POU1F1, PPA2, PPIL3, PPM1N, PPP1CB, PPP1R1C, PPP1R3C, PPP2R5D, PPP4C, PRDM1, PRDX2, PRKAG2, PRKCA, PRKCSH, PRKX, PRLH, PRM2, PRMT8, PROKR1, PROP1, PRPF19, PRPF38A, PRR7, PRRG2, PRSS35,
PSKH1, PTGIR, PTGS1, PTHLH, PTPN12, PTPRJ, PTX4, PUS3, PVR, PXK, PYGO2, PYHIN1, PYROXD2, QRSL1, QTMAN, RAB11B, RAB3C, RAB42, RAB6B, RAD51AP2, RAD54L2, RALBP1, RAPGEF1, RASEF, RASSF2,
RBM14, RBM23, RCC1, RERE, RFX8, RGL1, RGPD6, RGS14, RHBDL1, RHEB, RHOG, RILPL2, RIMS4, RNF144A, RNF17, RNF2, RNF8, ROBO3, RORC, RPF1, RPL11, RPL15, RPL7L1, RPP14, RPS14,
RPS24, RRAS, RRP12, RRP7A, RRP9, RSPH1, RSPH4A, RSPO4, RSPRY1, RTKN, RTL1, RUFY1, RUNX3, RUVBL2, SALL2, SAMD3, SAMM50, SAR1A, SART1, SART3, SBNO1, SCARB2, SCN4A, SCOC, SDHAF1,
SEC16A, SEMG2, SENP7, SERBP1, SERPINA4, SERPINA5, SERTAD1, SETD3, SF3A1, SF3A2, SGSM1, SGSM2, SH2D3A, SH2D6, SHC3, SHF, SHKBP1, SIGLEC16, SIPA1L2, SIRPA, SIRPB2, SLBP, SLC11A1, SLC13A3, SLC17A7,
SLC22A11, SLC22A15, SLC22A17, SLC25A17, SLC25A2, SLC28A2, SLC2A3, SLC38A1, SLC38A12, SLC38A3, SLC43A2, SLC4A1, SLC4A1AP, SLC5A7, SLIT3, SMAD2, SMAGP, SMARCA5, SMARCC2, SMC6, SMO, SMS, SMTNL2, SNAP23, SNRNP200,
SNRNP40, SNX10, SNX27, SNX32, SNX33, SOCS3, SOCS5, SOX12, SOX7, SP100, SPATA1, SPCS2, SPDYC, SPI1, SPINK2, SPNS2, SPR, SPRR1A, SPTA1, SRPK1, SST, STAM2, STBD1, STIM1, STK10,
STK11, STOM, STOML3, STX1B, STX4, STX7, SUCLG2, SUFU, SUZ12, SYNGR1, SYNGR4, SYNJ2, SYNPO2L, SYT11, SYT12, SYTL2, TAAR8, TAB1, TAB2, TAF7L, TAF8, TAOK2, TAOK3, TATDN1, TBC1D10C,
TBC1D14, TBC1D4, TBK1, TBX1, TCOF1, TCTN1, TEAD3, TECR, TERF2, TEX10, TFAP2E, TGFBR2, TICAM1, TIFAB, TIGD1, TIGIT, TIMM50, TIPE1, TJAP1, TKT, TLR10, TLR2, TLR7, TLR9, TM7SF2,
TMBIM1, TMCC3, TMEM106B, TMEM132A, TMEM132E, TMEM14B, TMEM161A, TMEM207, TMEM61, TMEM72, TMEM88, TNFAIP1, TNFRSF1A, TNIP1, TNIP2, TNNI1, TNP2, TOP1, TP63, TPTE2, TPX2, TREM2, TRIB1, TRIB2, TRIM14,
TRIM25, TRIM43, TRIM66, TRIM71, TRIT1, TRMT61B, TRNP1, TRPM2, TRPM5, TSEN34, TSHZ1, TSSK6, TTC33, TTLL3, TTYH2, TUBG1, TUFM, TULP1, TWF2, TXNDC11, TXNDC5, UBE2L6, UBE2Q2, UBN1, UBTD1,
UBXN7, UCHL3, UCP3, UFM1, UGCG, UGT3A1, UNC5CL, UPB1, URB1, URM1, USH1G, USHBP1, USP32, USP38, VAPA, VKORC1, VPS8, VWCE, WDR18, WDR35, WDR81, WNT10A, WNT2B, XK, XPO7,
XPOT, XRCC1, XRCC6, YPEL3, YWHAB, ZAR1, ZBED5, ZBTB20, ZBTB6, ZC3H10, ZC3H12B, ZC3H4, ZC3H7B, ZHX1, ZKSCAN4, ZMAT3, ZNF174, ZNF180, ZNF195, ZNF225, ZNF277, ZNF292, ZNF354A, ZNF384, ZNF432,
ZNF442, ZNF512, ZNF564, ZNF593, ZNF594, ZNF609, ZNF614, ZNF641, ZNF648, ZNF668, ZNF688, ZNF689, ZNF780B, ZNF787, ZNF860
